Gene list: PMC9616830-42003 2022 4093 MOESM3 ESM.csv--Cao2020 PAEP MECOM Positive Cells MECOM
Species: Homo sapiens
Database: Enrichr library Rummagene transcription factors
Study: PMC9616830
Set type: gene sets mined from supplementary tables of open-access papers
Resource: https://rummagene.com/

Genes (13):
CATSPERB, CP, CXCL14, DLGAP1, GPX3, IGFBP7, MAP3K5, PAX8, RIMKLB, SYNE2, THSD7A, UBE2D2, ZBTB20
